# gamma-secretase complex

Organism: Mus musculus
Source: Gene Ontology annotations
Aspect: cellular component
Evidence codes: IBA biological aspect of ancestor; IC inferred by curator; IDA direct assay; IEA electronic annotation; IGI genetic interaction; ISO sequence orthology; ISS sequence or structural similarity

A protein complex that has aspartic-type endopeptidase activity and contains a presenilin catalytic subunit (either PSEN1 or PSEN2), an APH1 subunit (multiple genes and splice variants exist), nicastrin (NCT), and presenilin enhancer (aka PEN-2 or Psenen), as the core complex. Variants of the complex with different subunit compositions differ in localization and specific substrates. Additionally, variants of the complex exist that contain a additional regulatory subunit as well as the four core subunits; known regulatory subunits include gamma-secretase-activating protein (aka gSAP), TMP1 (aka TMED10), and CD147 antigen (aka basigin). Gamma-secretase cleaves type I transmembrane protein substrates, including the cell surface receptor Notch and the amyloid-beta precursor protein.

Genes annotated directly (8):
- Aph1a (aph1 homolog A, gamma secretase subunit): part of, IDA PMID:20674680; IDA PMID:19299585; IBA; IEA; 2 more
- Psenen (presenilin enhancer gamma secretase subunit): part of, IDA PMID:16371134; IDA PMID:16641999; ISS; IBA; 2 more
- Aph1b (aph1 homolog B, gamma secretase subunit): part of, IDA PMID:16371134; IGI with Aph1c PMID:18626010; IDA PMID:19299585; IBA; 3 more
- Psen1 (presenilin 1): part of, IDA PMID:12684521; IDA PMID:16371134; IDA PMID:16641999; IDA PMID:20674680; 5 more
- Tmed10 (transmembrane p24 trafficking protein 10): part of, IDA PMID:16641999; ISS; ISO; IEA
- Aph1c (aph1 homolog C, gamma secretase subunit): part of, IDA PMID:19299585; IBA; IEA; ISO
- Psen2 (presenilin 2): part of, IDA PMID:12684521; IC PMID:21206757; IBA; IEA; 1 more
- Ncstn (nicastrin): part of, IDA PMID:16371134; IDA PMID:16641999; IDA PMID:20674680; ISS; 2 more

Identifier: GO:0070765
Synonyms: presenilin complex
Parent terms: is a plasma membrane protein complex; is a catalytic complex
